Organism: Homo sapiens
Source: MSigDB 2026.2.Hs, GO biological process

Members (105):
- APPL2 (adaptor protein, phosphotyrosine interacting with PH domain and leucine zipper 2)
- RGMA (repulsive guidance molecule BMP co-receptor a)
- SKI (SKI proto-oncogene)
- CBLN1 (cerebellin 1 precursor)
- HOOK3 (hook microtubule tethering protein 3)
- ATOH1 (atonal bHLH transcription factor 1)
- CTNNB1 (catenin beta 1)
- DKK1 (dickkopf Wnt signaling pathway inhibitor 1)
- ULK1 (unc-51 like autophagy activating kinase 1)
- HES5 (hes family bHLH transcription factor 5)
- MT3 (metallothionein 3)
- PCM1 (pericentriolar material 1)
- REST (RE1 silencing transcription factor)
- SOX11 (SRY-box transcription factor 11)
- EPHA7 (EPH receptor A7)
- WNT3A (Wnt family member 3A)
- TREM2 (triggering receptor expressed on myeloid cells 2)
- CNTF (ciliary neurotrophic factor)
- TNF (tumor necrosis factor)
- BCL11A (BCL11 transcription factor A)
- TMEM98 (transmembrane protein 98)
- TRIM46 (tripartite motif containing 46)
- PTN (pleiotrophin)
- SEMA5A (semaphorin 5A)
- SOX10 (SRY-box transcription factor 10)
- CNTFR (ciliary neurotrophic factor receptor)
- ULK2 (unc-51 like autophagy activating kinase 2)
- MAP2 (microtubule associated protein 2)
- IL6 (interleukin 6)
- YWHAH (tyrosine 3-monooxygenase/tryptophan 5-monooxygenase activation protein eta)
- TRAK2 (trafficking kinesin protein 2)
- RNF10 (ring finger protein 10)
- MCF2 (MCF.2 cell line derived transforming sequence)
- LRP4 (LDL receptor related protein 4)
- FGF13 (fibroblast growth factor 13)
- PRTG (protogenin)
- MIR181C (microRNA 181c)
- HES1 (hes family bHLH transcription factor 1)
- DYNLT1 (dynein light chain Tctex-type 1)
- MAG (myelin associated glycoprotein)
- ROBO2 (roundabout guidance receptor 2)
- DRD3 (dopamine receptor D3)
- PITX3 (paired like homeodomain 3)
- RTN4 (reticulon 4)
- TLR2 (toll like receptor 2)
- SIRT2 (sirtuin 2)
- DICER1 (dicer 1, ribonuclease III)
- IGDCC4 (immunoglobulin superfamily DCC subclass member 4)
- MIR146A (microRNA 146a)
- NF1 (neurofibromin 1)
- TSPO (translocator protein)
- CDH1 (cadherin 1)
- EFNB3 (ephrin B3)
- TRIM11 (tripartite motif containing 11)
- WNT5A (Wnt family member 5A)
- GORASP1 (golgi reassembly stacking protein 1)
- TRPC5 (transient receptor potential cation channel subfamily C member 5)
- NEGR1 (neuronal growth regulator 1)
- SPP1 (secreted phosphoprotein 1)
- NR1D1 (nuclear receptor subfamily 1 group D member 1)
- CDKL3 (cyclin dependent kinase like 3)
- PTPRS (protein tyrosine phosphatase receptor type S)
- THY1 (Thy-1 cell surface antigen)
- MBD1 (methyl-CpG binding domain protein 1)
- ABCC8 (ATP binding cassette subfamily C member 8)
- ARHGAP4 (Rho GTPase activating protein 4)
- ARHGEF2 (Rho/Rac guanine nucleotide exchange factor 2)
- PTPN13 (protein tyrosine phosphatase non-receptor type 13)
- GDI1 (GDP dissociation inhibitor 1)
- MIR181B1 (microRNA 181b-1)
- SYT4 (synaptotagmin 4)
- SORL1 (sortilin related receptor 1)
- SLIT1 (slit guidance ligand 1)
- DAAM2 (dishevelled associated activator of morphogenesis 2)
- LHX2 (LIM homeobox 2)
- TGFB1 (transforming growth factor beta 1)
- GDPD2 (glycerophosphodiester phosphodiesterase domain containing 2)
- DUSP10 (dual specificity phosphatase 10)
- LDLR (low density lipoprotein receptor)
- ELAPOR2 (endosome-lysosome associated apoptosis and autophagy regulator family member 2)
- CCL11 (C-C motif chemokine ligand 11)
- B2M (beta-2-microglobulin)
- PAX6 (paired box 6)
- ASCL2 (achaete-scute family bHLH transcription factor 2)
- DIP2B (DIP2 acetate--CoA ligase B (putative))
- DPYSL5 (dihydropyrimidinase like 5)
- IL1B (interleukin 1 beta)
- MIR137 (microRNA 137)
- SEMA6C (semaphorin 6C)
- NOTCH1 (notch receptor 1)
- RTN4R (reticulon 4 receptor)
- KIAA0319 (KIAA0319)
- DCC (DCC netrin 1 receptor)
- CERS2 (ceramide synthase 2)
- SEMA3G (semaphorin 3G)
- RNF6 (ring finger protein 6)
- CLSTN3 (calsyntenin 3)
- RUFY3 (RUN and FYVE domain containing 3)
- PTEN (phosphatase and tensin homolog)
- IDH2 (isocitrate dehydrogenase (NADP(+)) 2)
- F2 (coagulation factor II, thrombin)
- RAPGEF2 (Rap guanine nucleotide exchange factor 2)
- WNT7A (Wnt family member 7A)
- SEMA6D (semaphorin 6D)
- NOG (noggin)

Gene set: GOBP_NEGATIVE_REGULATION_OF_NERVOUS_SYSTEM_DEVELOPMENT
negative regulation of nervous system development
Exact source: GO:0051961
